Gene set: TG(18:1(11Z)/16:0/20:2n6)
Species: Homo sapiens
Database: Harmonizome dataset HMDB Metabolites of Enzymes
Link: http://www.hmdb.ca/metabolites/HMDB49122
Set type: metabolite
Association: protein-metabolite associations by manual literature curation
Measurement: association by literature curation

Genes (34):
- APOA1 (apolipoprotein A1)
- APOA4 (apolipoprotein A4)
- APOA5 (apolipoprotein A5)
- APOB (apolipoprotein B)
- APOC3 (apolipoprotein C3)
- APOE (apolipoprotein E)
- CD36 (CD36 molecule (CD36 blood group))
- CEL (carboxyl ester lipase)
- CES1 (carboxylesterase 1)
- CETP (cholesteryl ester transfer protein)
- CPT1A (carnitine palmitoyltransferase 1A)
- CPT1B (carnitine palmitoyltransferase 1B)
- CPT2 (carnitine palmitoyltransferase 2)
- DGAT1 (diacylglycerol O-acyltransferase 1)
- DGAT2 (diacylglycerol O-acyltransferase 2)
- LIPA (lipase A, lysosomal acid type)
- LIPC (lipase C, hepatic type)
- LIPE (lipase E, hormone sensitive type)
- LIPF (lipase F, gastric type)
- LIPG (lipase G, endothelial type)
- LPL (lipoprotein lipase)
- MGLL (monoglyceride lipase)
- MOGAT1 (monoacylglycerol O-acyltransferase 1)
- MOGAT2 (monoacylglycerol O-acyltransferase 2)
- MOGAT3 (monoacylglycerol O-acyltransferase 3)
- MTTP (microsomal triglyceride transfer protein)
- P4HB (prolyl 4-hydroxylase subunit beta)
- PLB1 (phospholipase B1)
- PNLIP (pancreatic lipase)
- PNLIPRP1 (pancreatic lipase related protein 1)
- PNLIPRP2 (pancreatic lipase related protein 2 (gene/pseudogene))
- PNPLA3 (patatin like domain 3, 1-acylglycerol-3-phosphate O-acyltransferase)
- PNPLA4 (patatin like domain 4, phospholipase and triacylglycerol lipase)
- SLC27A1 (solute carrier family 27 member 1)
